negative regulation of vascular associated smooth muscle contraction
Homo sapiens, Gene Ontology annotations

Any process that stops, prevents or reduces the frequency, rate or extent of vascular smooth muscle contraction.

Identifier: GO:1904694
Synonyms: down regulation of vascular smooth muscle contraction; down-regulation of vascular smooth muscle contraction; downregulation of vascular smooth muscle contraction; negative regulation of vascular smooth muscle contraction
Parent terms: is a regulation of vascular associated smooth muscle contraction; is a negative regulation of vasoconstriction; is a negative regulation of smooth muscle contraction
Regulates: negatively regulates vascular associated smooth muscle contraction
Aspect: biological process
Evidence codes: IEA electronic annotation; IMP mutant phenotype

Genes annotated directly (3):
- DOCK4 (dedicator of cytokinesis 4): involved in, IMP PMID:22158624
- DOCK5 (dedicator of cytokinesis 5): involved in, IMP PMID:22158624
- STUB1 (STIP1 homology and U-box containing protein 1): involved in, IEA
